Organism: Homo sapiens
Source: Enrichr library PFOCR Pathways 2023
Set type: genes read from a pathway figure of a published paper
Resource: https://pfocr.wikipathways.org/

Genes (9):
CCNH CDK7 CETN2 DDB1 DDB2 RBX1 RBX1-PS XPA XPC

Gene list: PMC2646278 F5
Study: PMC2646278
